Factor: HDAC6 (Histone deacetylase 6)
Species: Drosophila melanogaster
Database: ChIP-Atlas target genes
Method: ChIP-seq peaks within 1 kb of the transcription start site, averaged over public experiments; at most 1,000 genes are listed

Genes ranked by mean peak score (1000):
Dfd, grn, oc, ap, Vsx2, H15, cad, Vsx1, bi, cnc, Ptx1, opa, toy, unc-4, btd, caup, tey, otp, tup, exex, mid, ss, eyg, trh, mub,
pnr, Lim1, lbe, B-H1, vg, SoxN, C15, wg, Optix, Awh, ems, knrl, abd-A, D, Dr, lab, Doc3, sens-2, Doc1, L, Abd-B, noc, lbl, ey, Drgx,
Scr, gsb, prd, vvl, Der-1, Doc2, erm, fd96Cb, sr, elB, fkh, unpg, ben, Lmx1a, Dll, ara, odd, Dscam1, byn, hkb, Cpsf6, al, Sox21b, inv, hbn,
eve, Gsc, bnl, Su(z)2, disco, ph-p, Psc, Poxm, hth, mirr, OdsH, so, HGTX, Sp1, fd102C, TfAP-2, gsb-n, en, hh, slp1, TER94, Six4, CG8160, gt, ph-d,
B-H2, twi, Con, eya, CG42788, rib, dac, kn, Rfx, croc, vnd, CheA56a, CG30122, svp, Ptp99A, CG5757, CG5098, CG11085, CG11030, nub, upd1, run, E5, dpy, mRpL53,
CG33155, AGO1, drm, Pitslre, CG4042, SPoCk, btsz, CG12163, SMC1, Hsp68, pb, Ptip, Poxn, Ythdc1, CG12010, fd59A, retn, ind, Src64B, HDAC1, Srp54k, Gen, ec, mtm, CG9117,
srp, CG43867, Phb2, Tpst, CG46311, tsh, ORY, tll, CG1354, Mnn1, CycE, CG9799, Itpr, sgl, Rcc1, pdm2, mRpL11, HtrA2, CG10600, lace, Socs16D, disco-r, CG7420, boca, Vps13,
Rpe, Fmo-2, mib1, bbc, NaCP60E, Fbl6, dre4, TAF1B, Invadolysin, CG42324, CG32267, CG14971, H2.0, CG13996, kibra, ergic53, Dlg5, CG4970, woc, crc, Uba1, Mondo, Df31, scrib, px,
CG11362, fz4, CG12679, qless, mRpL32, E2f1, CG32532, CG31122, CG10864, Nf1, CG2519, fy, emb, Spase12, CG15629, Hr39, CG31626, Spn88Eb, Mau2, CG8155, Arf6, larp, Abl, smash, Sox102F,
CG3655, MED7, Cap-H2, Rm62, bchs, MED25, Hs6st, Toll-6, fal, CG2611, stwl, not, conv, bora, Sps1, Galphao, CG3919, CG12895, gcm, sim, KP78b, KP78a, PolrMT, His4:CG33909, His4:CG33905,
His4:CG33903, His4:CG33901, His4:CG33889, His4:CG33887, His4:CG33885, His4:CG33883, His4:CG31611, His3:CG33866, His3:CG33863, His3:CG33860, His3:CG33857, His3:CG33854, His3:CG33851, His3:CG33848, His3:CG33845, His3:CG33842, His3:CG33839, His3:CG33836, His3:CG33833, His3:CG33830, His3:CG33827, His3:CG33824, His3:CG33821, His3:CG33818, His3:CG33815,
His3:CG33812, His3:CG33809, His3:CG33806, His3:CG33803, His3:CG31613, CG8768, CG14339, Taf1, slp2, mab-21, ncm, Mob2, RasGAP1, ham, scramb1, repo, PhKgamma, Ino80, Aptx, Rpn12R, Ptr, homer, Liprin-alpha, mRpL40, kek5,
p23, jing, cyst, Pcyt1, CG32313, l(3)neo38, Sox14, RpS21, CG3104, CG2991, Pi3K92E, Lrrk, kug, tin, RhoGEF3, CG11629, NHP2, rept, mRpL21, Ssl1, Chro, mmy, Ance-5, org-1, Sirt1,
DnaJ-H, srl, His2B:CG33904, His2B:CG33898, His2B:CG33896, His2B:CG33894, His2B:CG33892, His2B:CG33890, His2B:CG33868, CG33116, CG3631, FBXO11, SsRbeta, Pgm1, Fen1, Dek, Dbx, CG14657, dmrt99B, mTTF, dup, SRPK, RpL6, tsu, Cat,
unk, red, gb, dpp, CG5815, Pop2, CG6928, spg, Cnx99A, Uck, CG34290, pll, TfIIA-L, Ppcs, eIF3f1, dsx, Fas3, SmD3, Oda, Rnf146, Fpps, CG7745, CG9331, comm, l(3)76BDm,
asf1, bab2, CG7518, CG44194, CG17327, Asator, CG8950, Mov10, nanos, CG11779, cnn, Golgin97, CG4766, Rassf, CenB1A, plx, Rab23, CG6729, CG10949, Arpc2, RpS11, hyd, ctrip, CG11050, Cdc5,
CG1233, dve, LeuRS-m, Dhc64C, CG10011, CG7546, Apc, eIF3d1, CG33144, His2B:CG33910, His2B:CG33908, His2B:CG33906, His2B:CG33902, His2B:CG33900, His2B:CG33888, His2B:CG33886, His2B:CG33884, His2B:CG33880, His2B:CG33878, His2B:CG33870, His2B:CG17949, chb, Ack-like, eIF5B, armi,
CG46463, Cse1, CG7011, bin3, Ttc7, l(2)34Fd, Rab14, dsf, Pex11, CG8320, CG8314, salm, RhoU, Naxe, polybromo, r, Crtc, Nemp, Lrch, CLIP-190, Tdg, Pur-alpha, ema, egl, Rab3-GAP,
CG13560, CG5225, pico, mor, Hel89B, Syt14, CG9795, CG10565, Cbl, sws, VhaPPA1-1, msps, Rx, Kr-h1, Kap3, CG4853, CG45075, CG34348, RAF2, Agpat3, dikar, RYBP, GATAe, Pp1alpha-96A, KrT95D,
pyd, PNPase, Gprk2, eIF4E6, CG1951, zpg, Rexo5, Ptpmeg2, Usp47, DnaJ-1, c11.1, Set8, Nf-YB, CG10462, bbg, SCAP, CG8834, CG8520, Fkbp59, oaf, eg, Slh, CG9175, CG3520, Nup358,
Wdr62, CG31342, eIF3b, Patronin, phtf, c12.2, c12.1, Vha44, Hmgs, Pgant5, CG5828, rt, Nph, Nlp, Eip63E, kermit, Lpin, CG31957, CG9304, sktl, Nadk1a, stx, ras, Fitm, AlaRS-m,
CG6479, Mms19, Kat60, cert, Uev1A, Membrin, CG3651, pst, Sec63, gudu, CG5149, CG14646, ssh, Nmnat, RtGEF, La, LRR, Coq9, CG30496, Tmem214, CG2224, CDase, Men-b, CG6051, grh,
CG6574, robo2, rdx, CG3061, hppy, yata, ATPsyngamma, pic, galla-1, exu, CG7966, Spt20, MED19, Gp150, CG7430, Rab26, Pc, spn-D, CG9663, CG34293, CG3277, CG10555, CycT, eRF1, Tsp42Ee,
Tsp42Ed, Rbbp5, Hers, Cerk, kcc, Nap1, CycA, CG43658, alpha-Man-Ib, Pdhb, Cdc6, senju, jigr1, eIF3h, bsf, Polr1A, Ntf-2r, Blos1, mbt, MICU3, Vhl, Cpr47Eg, CG9067, dar1, alph,
CG31041, CG18766, Rme-8, botv, CG15117, l(3)07882, SF1, CG1764, CG1622, CG8089, CG7544, esg, Cdc23, CG31683, CG18858, RpS26, CG3408, Tsp42Ea, CG30159, CG11961, pyx, coro, Mtmr6, CG33229, for,
wdn, CG3036, Prp39, TRAM, yps, corto, RpL24-like, Pde11, CG5276, lectin-22C, Su(dx), pdm3, Ten-a, ZnT41F, Ugt316A1, Sfxn2, CG4610, VhaM9.7-b, His2A:CG33829, His2A:CG33826, His2A:CG33823, His2A:CG33820, His2A:CG33817, His2A:CG33814, His2A:CG33808,
His2A:CG31618, COX8, CG8677, Atg18b, Rgk1, Galk, CG5068, CG1636, CG15343, Prp8, CG13177, eEF1beta, Sirt4, Psi, Mtl, CG6426, CG5611, CG4119, AhcyL2, Wdr81, CG5510, ninaB, f-cup, CG9171, CG42688,
CG17568, bon, Pus1, Csp, CG11523, fln, Nca, CG7646, TyrRS, Hip14, PolD1, CG33158, zip, uzip, Ntan1, CG42671, PolA2, CG31064, CG7394, Usp15-31, Ge-1, Eaf, ClpP, CtsL4, CG7914,
CG14194, eIF4G2, CG33111, rogdi, fwe, brk, CkIIalpha-i1, His2A:CG33865, His2A:CG33862, His2A:CG33850, His2A:CG33847, His2A:CG33844, His2A:CG33841, His2A:CG33838, His2A:CG33835, His2A:CG33832, DCTN4-p62, Fkbp12, TP53INP, CG31687, CG15019, AANATL4, mAcon1, Uba2, RIOK2,
GlnRS, Cds, CG43346, CG43345, ush, eEF1alpha1, ERp60, CG11257, robo1, mRpS11, Spx, Rbcn-3A, Ns1, Ltn1, CG9300, tal-AA, tal-3A, tal-2A, tal-1A, stmA, jet, Sar1, Jon25Biii, AspRS-m, Trc8,
RpS20, CG17271, mus201, D12, Chrac-14, VhaAC39-1, mam, eIF4A, Gbeta76C, CG9016, CG8765, pros, Aatf, Moca-cyp, Gfat2, Cyfip, Sirt2, Fkbp39, CG4360, vsg, Sgs3, SH3PX1, CG7512, RpL13, Dref,
CG6791, Nmt, Galphaq, CG45086, CG3156, CG18273, wda, su(Hw), Polr2I, Mbs, Diap1, Pex11c, CG11964, Ufc1, CG8389, COX7AL2, lolal, CG30195, CG2852, l(1)G0289, mod, krz, CG32263, AIF, CG14985,
Kpc2, hrg, l(3)05822, l(1)G0320, RpS28b, Gug, Dlc90F, CG6983, sick, ZnT63C, CG14968, lsn, Prosalpha5, Oatp30B, xit, psq, atms, Nf-YC, lig, RpS19b, CG5854, CG17977, sprt, mop, cuff,
Lrr47, Fatp1, CG13185, Frl, CG42741, CG3529, CG13484, CG31637, PolI, RabGGTa, crol, Pfk, Ndf, GstE14, CG4679, RpL23, CG9281, CG15601, CG13531, fry, CG16717, bru3, Grip71, Faf2, CG30338,
CG1902, ash1, Taf6, Prtl99C, CSN4, CG8726, CG12054, Atg16, CG8306, RpS28a, RpL7, Ripalpha, Mgat2, CSN3, CG33695, CG11456, Axn, tacc, mfrn, Gp93, CG42724, CG10286, CG9743, CG6966, CG17562,
CG12783, CG10340, pnt, Sym, Madm, CtBP, CG8031, CG11656, ktub, Vps24, Tango11, Suv3, LBR, Fnta, lap, Rae1, CG10055, Regnase-1, CG10428, Girdin, CG1607, MnM, Nab2, Indy, CG14483,
BRWD3, tara, P32, CkIIbeta, CG6282, CG5989, unc-104, scro, Ero1L, CG31643, Nsf2, CG1142, spin, OstDelta, Nost, CG42340, CG3918, CG14488, mts, Rack1, Galphai, htt, Karybeta3, CG4619, Arglu1,
Datp, Slik, Rpn8, Caf1-105, CG11777, Snx16, Rab6, Phae1, Drp1, CG4984, CG4975, foi, Nurf-38, GstO1, CG1544, CG11414, CG10098, Alh, l(3)04053, Sgt, Ccm3, CG7369, CG6136, BicD, Smg6,
Tbc1d15-17, Nulp1, CG11617, CG10348, Sec24CD, CG31140, sicily, Pdi, MFS15, trbl, kud, Zcchc7, CG3625, CG32161, Mettl3, vib, car, Rs1, RagC-D, ND-13B, Grip84, CG33493, Rac2, MBD-R2, CG32262,
mthl2, TM9SF3, scramb2, Zip99C, Sk2, Ptp61F, CG34133, 312, 18w, Chd1, Bem46, Arp2, Dscam4, Cul5, Bicra, fdl, comm2, Mhcl, Mccc1, Akt, Acf, ssp, Glo1, CG33230, CG13926
